Organism: Homo sapiens
Source: Rat Genome Database disease ontology annotations
Evidence codes: IAGP association of genotype and phenotype

Genes annotated directly (3):
- NOTCH1 (notch receptor 1): IAGP from ClinVar PMID:27283355
- NOTCH2 (notch receptor 2): IAGP from ClinVar PMID:27283355
- PIK3CA (phosphatidylinositol-4,5-bisphosphate 3-kinase catalytic subunit alpha): IAGP from ClinVar PMID:22949682

Further genes annotated to more specific terms (2):
TGFBR1 NLRP1

Disease: keratoacanthoma
A benign, non-neoplastic, usually self-limiting epithelial lesion closely resembling squamous cell carcinoma clinically and histopathologically. It occurs in solitary, multiple, and eruptive forms. The solitary and multiple forms occur on sunlight exposed areas and are identical histologically; they affect primarily white males. The eruptive form usually involves both sexes and appears as a generalized papular eruption.
Identifier: DOID:3149
Synonyms: Keratoacanthomas
Parent terms: is a skin squamous cell carcinoma
Child terms with annotated genes: Ferguson-Smith tumor (1); Multiple Self-healing Palmoplantar Carcinoma (1)
